Phenotype: decreased omental fat pad weight
Species: Mus musculus
Database: Mouse Genome Informatics, Mammalian Phenotype annotations of single-gene genotypes
Description: less than average weight of the encapsulated adipose tissue associated with the fold of peritoneal tissue that extends from the stomach to the posterior abdominal wall after associating with the transverse colon
Identifier: MP:0010046
Synonyms: decreased omental fat depot weight; reduced omental fat depot weight
Parent terms: is a abnormal omental fat pad morphology

Genes whose perturbation gives this phenotype (2):
- Maf1 (MAF1 homolog, negative regulator of RNA polymerase III): Maf1<tm1.1Lnh>/Maf1<tm1.1Lnh> PMID:25934505
- G0s2 (G0/G1 switch gene 2): G0s2<tm1(KOMP)Vlcg>/G0s2<tm1(KOMP)Vlcg> PMID:24194501
